Organism: Homo sapiens
Source: DisGeNET, all sources
Class: Disease or Syndrome

Score below 0.1, mostly text-mined (14):
CD48 F3 FGF2 HPFH2 MAS1 MECP2 TWIST1 TXNRD1 ZNF35 HSD17B6 RECQL4 MLC1 SGSM3 ENOSF1

Disease: Cerebellar decompression injury
UMLS: C0344191
